microRNA set: positive regulation of ER to Golgi vesicle-mediated transport (GO:1902953)
Species: Homo sapiens
Database: miEAA, GO Annotations indirect mature

microRNAs (37):
- hsa-miR-93-5p
- hsa-miR-6827-3p
- hsa-miR-4786-5p
- hsa-miR-15a-5p
- hsa-let-7b-5p
- hsa-miR-181b-5p
- hsa-miR-6771-3p
- hsa-miR-6128
- hsa-miR-769-5p
- hsa-miR-195-5p
- hsa-miR-181a-5p
- hsa-miR-6864-3p
- hsa-miR-1908-5p
- hsa-miR-4676-5p
- hsa-miR-4708-3p
- hsa-miR-6849-3p
- hsa-miR-3934-5p
- hsa-miR-3922-5p
- hsa-miR-3974
- hsa-miR-3672
- hsa-miR-335-5p
- hsa-miR-340-3p
- hsa-miR-6787-5p
- hsa-miR-181d-5p
- hsa-miR-590-3p
- hsa-miR-296-3p
- hsa-miR-4662a-5p
- hsa-miR-663a
- hsa-miR-181c-5p
- hsa-miR-124-3p
- hsa-miR-4684-5p
- hsa-miR-548c-3p
- hsa-miR-15b-5p
- hsa-miR-127-5p
- hsa-miR-575
- hsa-miR-1229-3p
- hsa-miR-16-5p
